Set: 17150101-TableS1l
Species: Homo sapiens
Database: Harmonizome dataset GeneSigDB Published Gene Signatures
Study: PMID:17150101
Link: http://genesigdb.org/genesigdb/signaturedetail.jsp?signatureId=17150101-TableS1l
Set type: PubMedID
Association: gene-PubMedID associations by PubMedID of publication reporting gene signature
Measurement: association by data aggregation

Genes (338):
AADAT, AARS1, ABHD10, ACYP1, AFAP1, ALG10, AMD1, ANP32B, ANXA5, APOBEC3B, APOBEC3C, ARHGAP11A, ARHGEF39, ARL6IP6, ASF1B, ASNS, ASPM, ATAD2, AZIN1, BARD1, BCL2L12, BIRC5, BLM, BRCA1, BUB1,
BUB1B, C21orf58, C9orf40, CALML4, CARHSP1, CASP2, CASP7, CBS, CBX5, CCDC15, CCDC150, CCNA2, CCNB1, CCNB2, CCNE2, CD276, CD9, CDC42BPA, CDC45, CDC6, CDC7, CDCA5, CDCA8, CDH2, CDK1,
CDKN2A, CDKN2C, CDKN2D, CDKN3, CDT1, CENPA, CENPF, CENPH, CENPK, CENPN, CENPO, CENPQ, CENPU, CEP55, CEP57, CHAF1A, CHAF1B, CHPT1, CIP2A, CKAP2, CKLF-CMTM1, CKS1B, CMC2, CNOT9, CNP,
CPOX, CRYGC, CSRP1, CTNNAL1, CTSV, CXCR4, DBF4, DBNDD2, DCK, DCLRE1A, DDX11, DDX11L10, DEPDC1, DHFR, DHFR2, DIAPH3, DNAJC9, DNMT1, DOCK10, DSCC1, DSN1, DTL, DTYMK, DUT, DYNC2I2,
DYNLT3, E2F8, EBP, ECI1, ESPL1, EXO1, EXOSC8, EZH2, FANCD2, FANCG, FBXO5, FGG, FIGNL1, FIRRM, FN3KRP, FOXM1, GCNT1, GINS2, GINS3, GINS4, GJC1, GMNN, GMPSP1, GOLIM4, GPSM2,
GTSE1, H2AZ2, HADH, HDAC1, HDGF, HELLS, HLTF, HMGB1, HMGB2, HMGB3, HMGN2, HMMR, HNRNPA2B1, IQGAP2, IVNS1ABP, KIF11, KIF14, KIF15, KIF20B, KIF23, KIF2C, KLF2, KLF5, KNL1, KNSTRN,
KNTC1, LBR, LIN54, LINC00852, LMNB1, LRR1, LRRCC1, MAD2L1, MAGT1, MARK1, MAZ, MCM10, MCM2, MCM3, MCM5, MCM6, MCM8, MCUB, MDC1, MELK, METTL4, MGST3, MID1, MIR93, MIS18A,
MIS18BP1, MKI67, MMD, MND1, MNS1, MSH2, MSH6, MT1E, MT1G, MYBL1, NAB1, NCAPD2, NCAPG, NCAPG2, NDC1, NDC80, NEDD9, NEIL3, NET1, NFU1, NRGN, NSMCE4A, NUDT1, NUF2, NUP107,
NUP155, NUP62CL, NUP85, ORC6, PAICS, PARP2, PARPBP, PCLAF, PHACTR2, PKIB, PKMYT1, PLA2G2A, PLBD1, PLOD2, PLSCR1, POC1A, POLD1, POLE2, POLQ, PPP3R1, PRC1, PRIM1, PRKACB, PRPS2, PSMC3IP,
PTTG1, PTTG2, PXMP2, RACGAP1, RAD21, RAD51, RAD51AP1, RAD54B, RAD54L, RANBP1, RAPGEF5, RBBP7, RBBP8, RCCD1, RECQL, RECQL4, RFC2, RFC3, RFC4, RFC5, RHOBTB3, RMI1, RNASEH2A, RNASEH2B, RPA2,
RRM1, RRM2, RTKN2, SCCPDH, SCD, SCGB1D2, SCGB2A2, SCNN1A, SELENOI, SERPINB6, SGCE, SGO1, SHMT2, SIVA1, SKP2, SLBP, SLC25A40, SLC38A2, SLF1, SLF2, SMC1A, SMC2, SMC3, SMYD2, SNRNP40,
SOAT1, SOSTDC1, SPAG5, SPATS2L, SPC25, SRGAP2, SRSF1, SSRP1, STK39, STMN1, SYBU, SYNE1, SYNE2, TACC3, TAGLN3, TAS2R8, TBL1X, TIMELESS, TK1, TLNRD1, TMED5, TMEM106C, TMEM38B, TMSB15A, TONSL,
TOP2A, TOPBP1, TPGS2, TPX2, TRAIP, TRIM7, TTK, TUBA1A, TUBA4B, TUBG1, TUBG2, TUSC3, UBE2E3, UBE2S, UBE2T, UBR7, UHRF1, UNG, USP1, USP18, VANGL1, VGLL1, VOPP1, VRK1, VSIG2,
WBP11, YBX2, ZDHHC2, ZGRF1, ZNF138, ZNF253, ZNF43, ZNF430, ZNF684, ZNF695, ZNF714, ZP2, ZWINT
